dna-directed rna polymerase i complex
Homo sapiens, Harmonizome dataset GO Cellular Component Annotations 2015

RNA polymerase I, one of three nuclear DNA-directed RNA polymerases found in all eukaryotes, is a multisubunit complex; typically it produces rRNAs. Two large subunits comprise the most conserved portion including the catalytic site and share similarity with other eukaryotic and bacterial multisubunit RNA polymerases. The remainder of the complex is composed of smaller subunits (generally ten or more), some of which are also found in RNA polymerase III and others of which are also found in RNA polymerases II and III. Although the core is competent to mediate ribonucleic acid synthesis, it requires additional factors to select the appropriate template. (Gene Ontology, GO_0005736)

Link: http://amigo.geneontology.org/amigo/term/GO:0005736
Set type: cellular component

Genes (13):
- POLR2F (RNA polymerase II, I and III subunit F)
- POLR1F (RNA polymerase I subunit F)
- POLR1D (RNA polymerase I and III subunit D)
- POLR1C (RNA polymerase I and III subunit C)
- POLR2L (RNA polymerase II, I and III subunit L)
- POLR1E (RNA polymerase I subunit E)
- POLR1A (RNA polymerase I subunit A)
- POLR1B (RNA polymerase I subunit B)
- POLR1G (RNA polymerase I subunit G)
- POLR2K (RNA polymerase II, I and III subunit K)
- POLR2E (RNA polymerase II, I and III subunit E)
- POLR2H (RNA polymerase II, I and III subunit H)
- POLR1H (RNA polymerase I subunit H)
